Disease: spondyloepiphyseal dysplasia, sensorineural hearing loss, intellectual developmental disorder, and Leber congenital amaurosis
Species: Drosophila melanogaster
Database: Alliance of Genome Resources disease annotations
Description: A syndrome characterized by early-onset retinal degeneration, sensorineural hearing loss, short stature, vertebral anomalies, epiphyseal dysplasia, and motor and intellectual delay that has material basis in homozygous or compound heterozygous mutation in NMNAT1 on chromosome 1p36.22.
Identifier: DOID:0112290
Synonyms: SHILCA; SHILCA Syndrome; SPONDYLOEPIPHYSEAL DYSPLASIA, SENSORINEURAL HEARING LOSS, IMPAIRED INTELLECTUAL DEVELOPMENT, AND LEBER CONGENITAL AMAUROSIS
Parent terms: is a autosomal recessive disease; is a spondyloepiphyseal dysplasia; is a sensorineural hearing loss; is a intellectual disability; is a Leber congenital amaurosis; is a syndrome
Evidence codes: IEA electronic annotation

Associated genes (1):
- Nmnat (Nicotinamide mononucleotide adenylyltransferase): implicated via orthology, IEA based on NMNAT1 (Hsa)
